GO term: positive regulation of DNA repair
Species: Macaca mulatta
Database: Gene Ontology annotations
Description: Any process that activates or increases the frequency, rate or extent of DNA repair.
Identifier: GO:0045739
Synonyms: up regulation of DNA repair; up-regulation of DNA repair; upregulation of DNA repair
Parent terms: is a regulation of DNA repair; is a positive regulation of response to stimulus; is a positive regulation of DNA metabolic process
Regulates: positively regulates DNA repair
Child terms with annotated genes: positive regulation of mismatch repair (2); positive regulation of single strand break repair (1); positive regulation of base-excision repair (2); positive regulation of double-strand break repair (71)
Aspect: biological process
Evidence codes: IBA biological aspect of ancestor; IEA electronic annotation

Genes annotated directly (5):
- EYA2 (EYA transcriptional coactivator and phosphatase 2): involved in, IBA
- UIMC1 (ubiquitin interaction motif containing 1): involved in, IBA; IEA
- EYA4 (EYA transcriptional coactivator and phosphatase 4): involved in, IBA
- EYA1 (EYA transcriptional coactivator and phosphatase 1): involved in, IBA; IEA
- EYA3 (EYA transcriptional coactivator and phosphatase 3): involved in, IEA; IBA

Genes annotated directly: involved in, IEA (32):
- RPS3 (ribosomal protein S3)
- BRCC3 (BRCA1/BRCA2-containing complex subunit 3)
- TFPT (TCF3 fusion partner)
- YY1 (YY1 transcription factor)
- NPAS2 (neuronal PAS domain protein 2)
- ERCC6 (ERCC excision repair 6, chromatin remodeling factor)
- NFRKB (nuclear factor related to kappaB binding protein)
- BRCA1 (BRCA1 DNA repair associated)
- BABAM1 (BRISC and BRCA1 A complex member 1)
- RUVBL1 (RuvB like AAA ATPase 1)
- TMEM161A (transmembrane protein 161A)
- CEBPG (CCAAT enhancer binding protein gamma)
- PCNA (proliferating cell nuclear antigen)
- FGF10 (fibroblast growth factor 10)
- ACTL6A (actin like 6A)
- EGFR (epidermal growth factor receptor)
- SMCHD1 (structural maintenance of chromosomes flexible hinge domain containing 1)
- ABRAXAS1 (abraxas 1, BRCA1 A complex subunit)
- PRKCD (protein kinase C delta)
- WRAP53 (WD repeat containing antisense to TP53)
- INO80 (INO80 complex ATPase subunit)
- TRIM28 (tripartite motif containing 28)
- INO80D (INO80 complex subunit D)
- INO80C (INO80 complex subunit C)
- BABAM2 (BRISC and BRCA1 A complex member 2)
- DHX9 (DExH-box helicase 9)
- CCND2 (cyclin D2)
- CCDC117 (coiled-coil domain containing 117)
- UBE2N (ubiquitin conjugating enzyme E2 N)
- RNF168 (ring finger protein 168)
- SIRT1 (sirtuin 1)
- RNF8 (ring finger protein 8)

Further genes annotated to more specific terms (68):
ACTB, ACTR2, AGER, ARID2, ATM, BRD8, CREBBP, CYREN, DDX11, DMAP1, DYRK1A, EP400, EPC1, EPC2, FAM168A, FANCB, FMN2, FOXM1, HDAC10, HDGFL2, HELQ, ING3, KAT5, KHDC3L, KMT5B,
KMT5C, LOC114678803, MAD2L2, MBTD1, MEAF6, MGMT, MORF4L1, MORF4L2, MRE11, MRGBP, MRNIP, NBN, PARP1, PARP3, PELI1, PIAS4, PNKP, PRKCG, PRKDC, PRMT1, RAD50, RAD51AP1, RIF1, RNF126, RUVBL2,
SETMAR, SHLD1, SIRT6, SKP2, SLF1, SLF2, SPIDR, SPIRE1, SPIRE2, TIMELESS, TRIM72, UBE2V2, UCHL3, VPS72, WAS, WDR48, WHR1, YEATS4
